Rod photoreceptor cells, Eye
Homo sapiens, ScType database

Tissue: Eye

Expressed markers (29):
- ARR3 (arrestin 3)
- CABP4 (calcium binding protein 4)
- CACNA1D (calcium voltage-gated channel subunit alpha1 D)
- CERKL (CERK like autophagy regulator)
- CRX (cone-rod homeobox)
- DYNLRB2 (dynein light chain roadblock-type 2)
- EDN2 (endothelin 2)
- FRMPD2 (FERM and PDZ domain containing 2)
- GJD2 (gap junction protein delta 2)
- GUCA1B (guanylate cyclase activator 1B)
- KCNA4 (potassium voltage-gated channel subfamily A member 4)
- KCNQ5 (potassium voltage-gated channel subfamily Q member 5)
- LRIT1 (leucine rich repeat, Ig-like and transmembrane domains 1)
- LRIT2 (leucine rich repeat, Ig-like and transmembrane domains 2)
- MAF (MAF bZIP transcription factor)
- MED1 (mediator complex subunit 1)
- NRL (neural retina leucine zipper)
- PDC (phosducin)
- PDE6B (phosphodiesterase 6B)
- RHO (rhodopsin)
- ROM1 (retinal outer segment membrane protein 1)
- RORB (RAR related orphan receptor B)
- RP1 (RP1 axonemal microtubule associated)
- RP1L1 (RP1 like 1)
- SAMD11 (sterile alpha motif domain containing 11)
- SAMD7 (sterile alpha motif domain containing 7)
- SLC24A1 (solute carrier family 24 member 1)
- TSPAN10 (tetraspanin 10)
- TTC8 (tetratricopeptide repeat domain 8)
